# humoral

Organism: Homo sapiens
Source: Harmonizome dataset GeneRIF Biological Term Annotations
Set type: biological term
Association: gene-biological term associations from literature-supported statements describing functions of genes
Measurement: association by literature curation

Genes (91):
FCN1, SH2D1A, CR2, EPCAM, CD19, HLA-G, CD40, ICOS, RO60, HSD11B1, CCNB1, CD59, INS, CD83, COTL1, SMPD3, CTLA4, IL10, PTPN22, TNFRSF13C, HSP90B1, CXCL13, KL, CCDC110, CD46,
ALOX5, PTX3, PPP3R1, MMP9, ITGAE, AGR2, TSHR, LOC100289290, MUC1, DNAJC2, MMP2, COMT, ACKR1, JAK3, FCGR2B, ERBB2, HMOX1, APP, MAGED4, FCAR, STAT3, OLR1, GCG, AICDA, RIGI,
ICOSLG, SLC30A8, FOXP3, CASR, FLT3LG, ENO1, IL2RG, BANK1, NPPB, PAEP, CRP, TRIM22, LEP, GHRL, TNFSF12, SERPINB13, FUT3, IL18, BSG, TNFSF13B, TNKS, HLA-DQA1, TNKS2, AQP4, FUT1,
CTAG1B, VCAN, MOG, HLA-E, TP53, CXCL8, PTPRN, TNFRSF8, MCM3, SPAG9, ACRBP, IL18R1, HLA-DQB1, C4B, PTHLH, IL21
